regulation of mRNA export from nucleus (GO:0010793)
Mus musculus, miEAA, GO Annotations indirect mature

microRNAs (37):
- mmu-miR-10a-5p
- mmu-miR-10b-5p
- mmu-miR-129-1-3p
- mmu-miR-129-2-3p
- mmu-miR-149-5p
- mmu-miR-1896
- mmu-miR-1b-5p
- mmu-miR-290a-5p
- mmu-miR-292a-5p
- mmu-miR-297b-3p
- mmu-miR-3064-5p
- mmu-miR-3085-3p
- mmu-miR-3087-3p
- mmu-miR-3105-3p
- mmu-miR-335-5p
- mmu-miR-339-5p
- mmu-miR-3470b
- mmu-miR-3471
- mmu-miR-466a-3p
- mmu-miR-466b-3p
- mmu-miR-466c-3p
- mmu-miR-466d-3p
- mmu-miR-466e-3p
- mmu-miR-466m-3p
- mmu-miR-466o-3p
- mmu-miR-466p-3p
- mmu-miR-466q
- mmu-miR-467g
- mmu-miR-505-5p
- mmu-miR-568
- mmu-miR-590-3p
- mmu-miR-669h-3p
- mmu-miR-669k-3p
- mmu-miR-677-5p
- mmu-miR-709
- mmu-miR-743a-3p
- mmu-miR-743b-3p
